cerebellum formation (GO:0021588)
Danio rerio, FishEnrichr library GO Biological Process GeneRIF Predicted zscore

Set type: genes predicted for the term from their co-expression with genes already linked to it

Genes (119):
nipblb, chd7, ccne1, ttk, znf574, cnot8, avd, racgap1, her5, pou5f3, ippk, cdt1, bmb, nucleolin, dtl, lmo7b, hcfc1a, llgl1, ncaph, ndrg4, sox11b, caprin2, esco2, prpf8, tor1,
slc16a3b, ctnna1, snap25a, ctsba, apela, top2a, plk1, ccnb2, irag2, vox, mid1ip1l, ca15b, pak4, lnx2b, sox3, tmprss4a, slc43a1a, dnmt1, chd8, nsmaf, sass6, sox19b, dvl2, galnt3, cdc25b,
buc, aspm, desi2, dkc1, nanog, epcam, aurka, ahctf1, asz1, kif11, cdk9, pip5k1aa, has2, vgll4l, mapk14a, anln, ezh2, vrtn, micall2a, cxcr4a, smad5, hdac1, ctcf, micall2b, slc25a25a,
ncapd2, smarca4a, wnt8a, ninl, stm, mylipa, elavl1a, foxh1, fbl, ccnb1, prmt6, asb11, gdf9, plrg1, gspt1l, ddx39ab, cnp, snu13b, ccnd1, axin1, acvr1l, mych, epb41l5, cdh1, atp2b1a,
tbp, rac1a, cyp11a1.1, akap12b, ror2, tbx16, brca2, pnrc2, uhrf1, sox19a, rbpja, jmjd6, tdgf1, rab8a, gdf3, sall4, fgfr1a, snai1a, rarab
